H3K27me3 H7 hg19
Homo sapiens, Enrichr library ENCODE Histone Modifications 2015

Set type: genes marked by a histone modification in a cell type, from ChIP-seq
Resource: http://genome.ucsc.edu/ENCODE/downloads.html

Genes (2015):
CXCL2, PRR5, TAMM41, LOC151534, SLC47A1, CALCA, F13A1, ARHGAP36, LOC389033, LOC284023, TNFAIP3, IGF2-AS, GLT1D1, PEG10, STMN2, B2M, CABP7, GOLGA7B, CA7, MIR449C, PRDM16, RGS10, ARL10, HCRTR2, TAC1,
CD14, RGS22, TAMALIN, TMEM179, LOC648809, PTCH2, MYH11, MAP7D2, CH25H, RGS7, OPRM1, GPX7, DPYSL3, LARGE2, NT5C1A, GIPR, RTBDN, ADGRB2, CCKBR, TRIL, CCDC140, MIR3648-1, SLC6A4, MAGI2-AS3, SPOCK3,
YAF2, ABCC8, PCDH17, DAAM2, PPP1R36, ADCY3, FGR, SLC30A2, KCNJ9, GFRA1, LOC100130148, UNC5C, STAG3, DGKI, CD302, SNTG1, TTBK1, PLAC9, TTC9B, ESPN, SHISAL2B, SP7, GPR143, NPAS4, SV2B,
NHLRC1, NBL1, MIR147B, CCN3, ZNF232, COL12A1, ALOX12, TICAM1, RNF157, WLS, MAP6, CR1, LOC399815, TLX1NB, URGCP, LOC100507392, PCSK2, DUOXA1, MIR663A, ILDR2, PYCARD, ACP7, SLC45A3, SECTM1, KIF12,
SLC6A5, CTXN2, LOC286189, LHX3, SGK1, KCNK4, OSR1, PROB1, CPNE2, PAPLN, SPINK2, CLVS2, PLAGL1, CA8, TNFRSF10A-DT, GABRA5, PTCHD1, PROKR2, NKX2-5, SEMA6C, RYR3, BRINP3, MAGIX, MT1L, PRKG1,
PRDM16-DT, TMEM229A, TRIM67, ADAMTS5, KCNK10, CRHBP, VAX1, TMEM117, CDX2, SLC27A2, LOC392232, MOCOS, ENTREP2, SIDT1, PREX1, LINC00473, NKX6-3, TAL1, GPRC5C, RASD2, LOC728012, RFX6, IL13, COL24A1, PXDC1,
SLC6A2, CA9, NALF2, LHX9, SLC24A3, EPHA8, MARK2P9, VSX2, ROBO3, AMIGO1, CA10, SPTBN4, SMARCD3, TBX15, VASH1, HAP1, P4HA3, GREB1L, LHFPL3, CPNE4, PDE3B, NTRK2, RAD51L3-RFFL, PRRT1, LOC286059,
TMPPE, SHANK1, LOC100132111, TCHP, CIDEA, UTF1, PSMA8, ELFN2, BCAN, DSC3, MIR124-1, WNT10A, CNTN5, RETREG1, GABRA2, POPDC1-AS1, SLC35C1, AVPR1B, ARHGAP10, KCNK15, ANKRD33, LONRF3, HMCN1, MALL, POU2AF3,
FAM110C, DIPK1C, FLI1, ACTA2, SSTR1, CELF6, CGB7, TTC39A, FOXA2, ZNF503-AS1, SGK3, TOX3, ZNF836, GJA3, XYLB, TNFSF8, RNF152, SIM2, LOC286002, AIFM2, GNG8, CFAP161, FOXN4, GALR2, HAR1B,
HPGD, PITX1, MGLL, SYK, ABCA2, CTDSPL, ZFP69, SHTN1, JCAD, PKHD1L1, FLJ16779, RCAN1, SPATA6L, KCNQ1DN, FGF20, PAX8, GHSR, LHX6, CNR1, HTATIP2, LOC100302640, TBC1D9, SFTPC, MTNR1A, PRPH,
NR0B1, GDPD5, MNX1, LRTM2, ALDH1A3, C1QL4, C14orf39, PARP15, KCNJ3, COL19A1, RIPK3, LAD1, XK, CNTN1, LOC146513, RIPOR1, RTL4, MSRB3, ST8SIA5, CRH, CTDSP1, GPR6, TMEM54, ADGRA1, APCDD1L,
NPR3, LOC339529, AMPH, RIIAD1, GAL, MCMDC2, OTX1, CNRIP1, NSG1, VSIG2, PTGS2, RUBCNL, COL13A1, IRX6, ADAMTS15, GSAP, MAFA, FGF14, NAT16, TSLP, MMP2, THSD1, APBB1, RAB31, DIRAS2,
LINC00485, WFDC2, CLEC2L, GJA4, TMEM88, ADAMTSL5, NDNF, DLX1, DOK5, TCF21, IL1RAP, JAK3, AFAP1L2, KCNS2, NFATC2, RASSF1, RASL10A, WNT1, FOXF1, PDE2A, KLF2, TGFBI, CSMD2, PHACTR3, PDLIM3,
HS3ST2, OTULIN, GAD1, ADORA1, SLITRK2, PIEZO2, LRRC56, GAMT, RNF39, ABCG4, TAFA3, BHLHE23, HYMAI, INTS4P1, LOC254559, GRIN2D, RAB42, HIC1, SYBU, SLC30A3, IL10RA, ADCYAP1, AIFM3, CHRNA7, PLPPR4,
MIR4281, TBX1, CACNB3, CACNG8, DLX3, LIN9, ASCL1, STK32A, CHST6, LOC100192426, ANKRD19P, LRRC26, SYNM, PCDH8, LOX, NOXO1, LOC100127983, PRLR, NTN1, EFEMP1, PPM1E, CHST15, SH2D4A, TUBA4B, ERBB4,
USH1G, MIR1179, HTR1E, EPHA3, SORCS3, NHLH2, CNTNAP4, SCTR, SERTM1, HDAC9, GIMAP5, PTPRO, CGREF1, SSPN, LOC646999, KLHL15, ANKRD18DP, FGF11, MXRA5, LOC344595, RAPGEF4, RALYL, OPRK1, VAT1L, OLFML2B,
PRR35, COL4A3, TNFRSF9, NGFR, PLPP4, ELAPOR1, FAM24B, ICAM5, HMX3, SLC10A4, LOC554223, MAN1C1, MET, ECHDC2, GIPC2, TNFRSF8, GUCY1A1, GSX2, TLL1, TFAP2B, LY6H, LOC402160, SSTR5, HOXD12, FOXB1,
NMRAL1, HPCAL4, C9orf50, WNT7B, GRM3, CD38, SLCO4A1, PLA2G7, SPX, CPNE9, DUOX2, LOC255167, LMO1, HRK, FLJ45983, CLDN1, PRKAG2, LOC100126784, MIR181C, GPAT3, PAK6-AS1, CHRM2, PDLIM4, EGFL6, SMIM3,
FNDC8, SLC26A10P, RPH3A, CELSR2, LGALS3, BICC1, NRG1, P2RX2, MAP2, EFNA1, FOXRED2, DDHD2, FAM181B, RBP4, ARTN, FGF3, PCDH9, SKOR1, VWA5B2, STK32B, SELENOV, MAPRE2, PDE4B, ACADL, LOC149773,
EFCAB12, AJAP1, ADAP2, PDX1, DEUP1, TINCR, ROR2, TTYH2, CRISPLD2, FMN2, TMEM178A, HEPN1, TOMM20L, SOX14, ARID3C, FBLN2, HAPLN4, DPP7, KIAA1217, LRFN2, SLC4A10, SGPP1, SCARA3, TM6SF1, DMRT3,
RPRML, CRMA, ESAM, NXPH1, SLC15A1, CPE, PRKCE, MIR4634, BTG4, STEAP3, NOS1, DLEU7, RARRES2, UBE2D4, LOC338651, PRDM13, CLEC4G, ALOX15P1, ADCY5, BEGAIN, ACSS1, MGC12916, GRIK2, LGALS8-AS1, SLCO5A1,
EBF2, EN1, NCAM2, DGKG, MID2, RSPO1, PIP5K1B, ZFR2, SP9, RRAD, KCNJ5-AS1, SYTL4, GALNTL6, CD177, ZNF365, IGFBP1, EPHA5, GAS2, LAMB1, ZRANB2-AS1, SOX21, FAM184B, ZMYND10, VSIG10L, DGKK,
LURAP1, HTR1B, IGF2, ZNF600, SHQ1, SHISA7, ATP7B, EGFR, HOXD3, GPRC5A, KCNJ5, TACR1, HTR1A, APLN, PHLDA2, PTGFR, MIR203A, ERICH6B, RHPN2, DCC, SMIM43, EMX2OS, SLC18A2, FAM162B, CYP7B1,
ANKRD44, LYPD1, SFRP1, C1QL3, TEKT3, MIR193A, IRF8, FOXE1, MT1DP, MAST4, GALNT14, THRA, MAB21L1, KDELR3, KIF19, LBX2, ARHGEF28, CDH24, TBX20, MAOA, LUZP2, INHBB, KCNJ4, PDE10A, FRMD3,
DPY19L2, CACNG6, MIR4520-2, TMEM171, GRIA1, ARHGAP20, CHGB, PM20D2, DNAH11, DTNBP1, PPP1R1B, LOC100498859, LOC283738, GGTA1P, SLC32A1, TFPI2, PDE4DIP, GPR27, KLF5, DUSP2, GABBR2, DDX60L, ARFGAP3, CHST1, PLAU,
FREM3, ZBTB14, COL7A1, AMPD3, NPM2, SGIP1, GRP, TSPAN11, SYPL2, LOC641518, REEP1, UPB1, CHD5, ENOX1, PPP1R3C, CFTR, ANXA3, COL1A1, ELOVL4, NUDT19, DPYSL2, SLFN11, LOC255130, PNMA8A, RAX,
CCNA1, NR2F2, TMCO4, PRXL2A, TBX10, OTOP1, GABRG3, ADCY8, DLL1, DUSP9, NKAIN3, IL20RA, LPAR1, BIN1, SLC30A10, FLT4, CRYL1, CYP2A13, C2CD4C, KCNF1, PTCHD4, PPARG, PIK3AP1, AGTR1, SLC37A2,
TOP6BL, GPR63, LAMA3, LOC401463, RP9P, PSMA1, EIF4E3, NHS, TBR1, RAB37, TLX3, LRFN5, LAMP3, RIMS1, PPM1L, LGR5, SHISA4, DUOX1, KCNK13, GSX1, RCAN2, CEBPA, NT5E, RNF150, TMEM132E-DT,
PPP1R9B, GLP1R, DAPK2, NPTX1, TRANK1, TIFA, PGCKA1, FBN1, LARGE1, CDH13, CXCL5, PTGS1, GUCY1B1, NELL1, C1QL2, HS6ST1, KIF5A, ABCB4, RXFP3, STMND1, GCKR, SRD5A2, CCNI2, LOC100507218, CD44,
VSTM2A, HSF4, SLITRK1, LOC389332, ASIC4, CDH7, ECEL1P2, LMX1A, IGFBP3, LURAP1L, GPRIN3, SLFN12L, ZNF284, PGM5-AS1, POU4F1, CBR3, KLHL35, COCH, RASD1, SP6, LOC284395, LAMA1, LRRK2, LIMCH1, LANCL3,
TBXT, HLA-L, PDE1C, LINC02716, LOC400550, MIR4792, MRAP2, ADRA1B, SOWAHB, PAMR1, PP12613, LKAAEAR1, NTSR1, SDR16C5, CHCT1, RUSC1, GABRQ, MPP3, ST6GALNAC5, SEC14L2, SBSPON, SLC16A11, EML6, BAALC-AS2, GPR158,
FBXL21P, PPP1R3G, GRM6, SYNC, DMRTA2, ZBTB8A, MGC2889, RASIP1, KSR2, NRIP3, LOC100131366, NOTO, SMTNL2, PIK3CD-AS1, TRHDE, PGM5, FAM43B, GFRA3, SMOC1, ANKK1, ITGB3, SYT17, TLX2, NRK, IER5L,
CR2, NR2E1, NIBAN1, CA12, CALHM6, SPAG6, LINC02897, MIR2114, HTR5A, INPP1, GSTM3, COL5A3, ADAM33, DSCAM, AHCY, LOC285548, BMP8B, LOC100499489, HECW1, OCA2, CA3, PALM3, HR, AHSP, TRAF5,
TRIM9, CACNG2, DPP4, PCDHB1, ZHX2, SLC43A1, ST6GAL2, CACNA1G, ANO2, KCNA6, NEUROG2, DGKA, GATA2, CA4, PLA2R1, PAX3, ACAN, EFCC1, KLHL2, RAMP3, FAM24B-CUZD1, SLC24A4, PCDH19, KCND3, NOC2L,
MBNL1, PAQR5, OVOL1, PRRX2, PTGER3, FNDC4, IGFBP6, CXCL14, KY, GRIN3A, ZMYND11, SFTA3, SOX1, GOLM1, PRDM8, UCN, ZNF777, CCDC184, MGC16275, BNC1, SAMD5, ZEB2, SLC38A4, NR2F1-AS1, PHLDB1,
TRADD, ECRG4, RUBCN, LOC100652846, NEUROG3, ABHD1, RBM20, VWDE, CYP26A1, SHOX2, IL7, IL27RA, RCSD1, GJD2, CPLX3, TBX21, MMP23B, PCDH10, MICAL2, HSPA6, CFAP300, CCDC170, HBZ, LRRC55, ALOX15,
AVPR1A, LOC200726, RFTN1, ATXN8OS, ETNPPL, LOXL4, LPAR3, EDDM3B, ABCA15P, LOC730091, EN2, HHIP, LINC02872, CORIN, LOC100506068, ADGRG6, MIR219B, PAX6-AS1, LOC100128977, GJD3, SULF2, KCNA1, FSTL3, HELT, ZDHHC14,
VPREB1, ANKRD30BL, CD8A, SLC22A4, CDO1, CD1D, EDN3, SQOR, NR4A3, CLEC14A, LOC442497, PAQR8, LHCGR, ST6GALNAC2, ENTPD3, DNAH10, CFAP100, LRRC32, NFKBIB, BMPER, MIAT, HLA-H, EPHA4, IL1RAPL2, LBX1,
MNS1, DOCK10, EPHA10, SLC5A5, EPHX4, PHOSPHO1, GPR68, DCLK1, CYP2J2, TBX2, HAR1A, COL4A4, PAX9, RSPH4A, SUSD5, FAM131C, ARPIN, INSM2, WNK2, MCC, SLC26A8, PDGFRL, ANKRD34B, KIAA1755, POMC,
SAMD11, COL14A1, ADAMTSL3, RTN1, GDF10, TBXAS1, MT1M, HES7, LOC100192378, ACTC1, CIMAP1B, LOC284801, HES3, FAIM2, FZD10-AS1, DMRT1, ADRB3, DEGS2, CNTNAP1, LAMP5, SLC1A4, ITGA4, HSPA12B, SOX17, PRR5-ARHGAP8,
FBXO39, CATSPERZ, NMBR, FRRS1L, MCHR2, AHNAK, FADS6, CARD10, DKK2, SLC17A6, ADAM12, CXCL1, ADRA1A, SEMA3F, TFAP2D, HENMT1, CNNM1, DAB1, RNF207, OPCML, SUSD4, C2CD4B, MIR146B, MATN2, SPHKAP,
PLPPR5, PTPRN, MDGA1, SCRT1, TBX5, COL9A2, LOC100505622, PDE4A, CKLF-CMTM1, NMNAT2, PRRX1, ACVR1C, DLX5, ELOVL2, SCP2, FOXE3, PLCB1, ITGB8, KCND2, FRMPD4, SETD7, BCL2, HSPA4L, KLHL29, ARHGEF38,
MSC, ZIC4, ZAR1, HOXA11-AS, SLC12A8, LOC375295, ESRRG, CHAT, FOXB2, C1QTNF2, PRKAA2, GABRG2, SYT5, SPHK1, NPB, NKX6-1, ZNF800, KCNH8, HEMGN, C1QTNF4, TUBA8, ESX1, LOC100132215, LOC340037, SLC5A7,
PANX2, CNTFR, GADL1, OTOP3, VENTX, GLRB, PIK3CD, KCNIP4, NT5C2, GREM2, GRM8, FAM135B, TLR2, LINC00475, WT1, LRRC10B, TTLL9, TRH, TBC1D4, GPR161, JAM2, ARHGAP27P1, FOXI2, CLEC4GP1, MAL,
LOC100133311, MIR10B, A4GALT, CYP4X1, MPZL2, EEF1A2, GRIA4, GNAL, LTK, VSX1, PCSK6, CHN2, GLDN, ECEL1, BOLL, TGFB2, MIR181D, GLS2, LAG3, MIR3197, TMEM255A, DGAT2, MLF1, PDGFRA, PTGER2,
KRT7, C3orf70, LOC157627, HSD52, POM121L2, ADORA2A-AS1, CLPSL2, MMP28, PTF1A, NMU, DUSP26, SLC16A3, WNT10B, GCGR, HTRA4, STBD1, THBS4, OSMR, COL26A1, PTGDR, IL17RB, EPHB3, NEUROG1, LINC-PINT, LOC100505483,
ANKRD63, FAM47E-STBD1, NPY2R, KIRREL2, TMEFF2, SNX32, LOC729911, C3orf80, NPTX2, FHL1, B3GALNT1, CSPG5, MT1E, FOXD4, HHIPL1, DOCK8-AS1, ANKRD1, PLPPR1, LOC100130992, NEIL1, GNG12, FYTTD1, SPON1, NPPB, DNAH2,
FAT4, ADCK2, FOXL2, GABRB2, HCN4, FLJ22184, NOL4, PPM1M, ODAD2, DPP6, DYNLT5, GPR149, DLK2, ADAMTS14, ABHD14A, APBB1IP, LYSMD2, SH3RF3, HID1, LOC255480, GPM6A, RIPPLY2, PYDC1, PAK3, FRMD4B,
CALCR, GJB6, FAM3B, TRPC5, STUM, BMP8A, LOC100287216, KLHDC1, FIGLA, CDH22, FAM215A, OXCT1, KIF26B, IDS, TRIM72, MELTF, LOC100652739, ALKAL1, NRP1, HES5, IFIH1, DEFB132, BHLHE22, CRY2, TUBA4A,
MTNR1B, ALDH1A2, ACSL6, PTPRE, NTNG2, ERICH5, TMEM45B, FAIM, CPVL, ADRA2B, FLJ32063, THBD, PCP4L1, PENK, ADRA1D, RIBC2, PSTPIP2, ABHD14A-ACY1, MIR1469, TMEM132E, GATM, CLIP4, LHX2, C1QTNF1, P2RX5,
SYT10, ALX4, COL8A1, CRYBG1, CDC20B, TPD52L1, CYP27B1, PYGO1, ROBO1, PLCD1, CACNA1C, CIART, LOC100507588, LHX4, EPDR1, RBM24, SKAP1, PRRG4, RHCG, FOXD2-AS1, KLF9, DBNDD2, VAV3, NTF3, GLTPD2,
LHX1, SMPDL3A, ADCY4, LRRTM1, SLC1A1, MIR34B, GABRA4, CACNG3, COXFA4L2, APLP1, TMEM215, KCNC2, CSPG4, B3GNT3, LONRF2, ERG, MIR4783, TFAP2E, SLC16A9, GPR26, PRR16, AKR7A3, SPOCK2, LOC646862, LAYN,
RIPOR2, SEC31B, BMP3, MOB3C, TCEAL5, SLC6A7, SOAT1, LINC02875, HOTTIP, MIR137, MIR155HG, CALY, KCNQ5, NCR3LG1, CWH43, CNFN, FBLN7, MT3, FGD3, FOXQ1, PDZRN3, GRM5, EPS8, MIR129-2, LRRC3B,
MIR124-2, ZFPM2, DLX6-AS1, GSG1L, CLDN5, PGR, MIR193B, NALF1, CRACDL, LIPG, SMC1B, GMPR, KCNJ12, HSPB6, CRYM, CNIH3, EBF1, PARD3B, CYP2A6, PLAUR, COLGALT2, LIN7A, DLL4, IL15RA, SYT9,
TMEM235, SYCE2, GFRA2, MAP3K5, NPPC, PTH2, ELAVL2, CHL1, SGPP2, KCNA5, NPBWR1, LINC00954, RET, PTPRU, CDH8, LOC145845, ABHD15, CACNA1E, SLC7A10, EVX2, AQP3, STAT5A, GLIS3, IKZF3, SEPTIN3,
GPR62, LOC100506421, DNAJC22, FAM163A, RASA4CP, KCNK9, SLC60A1, WDR72, AK5, DYNC1I1, SAMD12-AS1, CORO6, CERKL, FAS, PRDM7, MT1JP, NIPSNAP3B, LYPD6B, ZNF436, EYA2, PAX1, IRAK3, ETV7, KCNK6, ZFYVE28,
TNK1, MAGI2, HIVEP3, RILPL2, PPFIA2, IQCC, NBPF1, IL17REL, AMER2, LOC375190, SOX7, LRP2, CDH3, LYPD3, AMDHD1, LOC113230, MAPK11, B3GNT5, FXYD6, GAD2, HSPB1, MIR203B, SPAG4, SNX22, GFI1,
EPB41L4A-DT, TP73, ARHGAP6, EFNB2, CACNB4, HCK, CSGALNACT2, LEF1, PDIA5, DRD4, MIR2682, ALDH1L1, ZNF75D, PLLP, NGB, PRIMA1, ARMH4, MLPH, CACNG4, NEK3, MFSD2B, GPR150, CASR, SLC5A2, STAC,
ITGA2, SLCO3A1, TRIM7, LOC643037, VWA2, LINC02381, DENND1B, ANPEP, SYNPR, DLK1, FOXL1, C2orf72, CNGA3, TMEM38A, ABHD14B, SLC16A14, CDX4, TSHZ2, MIR4520-1, PROM1, NEUROD2, LINC01551, PDE1B, CADPS2, TMEM229B,
MIR9-1, CHRNB1, GALNT9, RAD51D, SLCO4C1, LOC285084, ME3, LOC145663, ZBTB7C, ADGRB3, SLC9A3, DBX2, LOC100507421, STX11, KLF1, FXYD7, MCEMP1, COL6A5, ATP1B2, DLL3, SGMS2, CHRNA3, LOC154860, WNT7A, IKZF1,
RASGRF2, FITM2, SLC46A2, GALNT17, WT1-AS, FLRT2, IFI16, TTLL7, ATP2C2, TMEM233, BTN1A1, B4GALNT2, AFF2, NEUROD1, KCNB2, NCAN, SYT12, PLP2, DACH1, MAP1A, CNTD1, MTSS1, CRMP1, SCNN1B, SRGAP1,
G0S2, TACSTD2, LPL, CCDC85A, PAQR9, YBX3P1, GPR88, IGFBPL1, SHISAL2A, TBC1D1, THEM6, SLC25A48, TSSK3, L3MBTL4, GRIA2, HBM, BMP2, FGF18, CDKN2A-AS1, PTCH1, PITX3, FLJ43390, AGAP2-AS1, CACNA1A, PRDM6,
SHISA2, IRF4, GAS1, PID1, NKX2-1, AKR1E2, MIR375, CFD, SYT2, LOC285768, SLC26A5, ZNF324B, EPHA6, PRPS2, TYMP, PHOX2B, IRX5, MIR4323, KCNS1, SLC6A17, FFAR4, GPR135, LOC100288181, PNMT, SFRP4,
OTOP2, CDH18, SPATA32, TSHR, MGARP, SRSF12, PRTG, EPSTI1, KLHL14, FGF4, MINAR1, GSDME, SCIN, FEZF2, CFAP276, KCP, DLEC1, EXO5, NPY4R, NKAIN1, LOC100128071, RASGEF1A, HHAT, JUNB, MEOX2,
DPY19L2P2, MATN3, MAN2A2, FRG2C, DNAI2, AVP, ADAMTS9, KIF26A, CHST9, TTC22, PRMT8, FBXL8, CLIC6, GPR39, ELOVL3, NIPAL2, MIR219A2, LAMA4, WNT3A, MIR34C, ST8SIA2, CDKN2C, EGR2, CKLF, HS6ST3,
ASTN1, ZEB2-AS1, KCNN1, IGFBP7, CDK5R2, LOC100271722, PROKR1, CCSER1, SLC35F4, PPP3CC, LOC440461, NPL, TTYH1, ELMOD1, NPY5R, PCSK1, RARRES1, COL15A1, ONECUT1, LOC253962, CSMD3, HPSE, GALR1, TNFRSF13C, C11orf87,
OXGR1, GIPC3, PARP12, TNFRSF10A, SHH, LOC100507050, RAB6D, HAS1, HTR2C, IL6R, ADGRD2, HAND2-AS1, GRIK1, MICAL3, FERD3L, DBX1, SHC2, SCRT2, LOC153684, TLX1, SHISA3, ALS2CL, RND1, KCNA4, CD72,
MT1G, MIR3649, SMAD9, INSYN1, BAIAP3, PNPO, NPW, TNFRSF10C, B3GAT2, PLXNA4, ANK1, POPDC1, NALCN, C7orf57, P2RY2, NRCAM, BCL6B, BOC, RIPK4, CRACR2A, MEIS3, HES2, CPXM2, LOC441177, NTN4,
ZNF385B, FLJ35024, PHYHIPL, MBNL3, TCEA3, PCOLCE2, ATOH7, PLXDC1, TMEM74B, C2CD4D, HOATZ, NIPAL4, PROK2, GPR101, KANK4, LBX1-AS1, ANGPTL4, SNX31, PLXNC1, ETHE1, SHROOM1, CYP24A1, CCDC177, IL12A, SETBP1,
TET2, GAB4, MEDAG, GJB3, BSG, ISM2, LOC646576, B3GNT4, TMEM26, GSC2, KIAA0040, EYA4, MIR9-3, CCDC50, ZNF704, LOC440925, BHMT, EVX1, PTPRR, SYTL2, MCIDAS, STAR, MIR152, TSPEAR, LINC02908,
FHOD3, LHX8, DRD1, RBP7, GAS6, LOC400456, FAM20A, CDCP1, KCNC1, ANKRD53, CPNE7, ANKRD36BP2, FLNC, ARHGEF37, ISLR2, ACTA1, EDNRA, KIRREL3, CCDC60, ATP8B2, NMUR1, TMEM196, SLC43A3, SIX1, ENO2,
MT1A, ACHE, HCRTR1, ARPIN-AP3S2, CD34, LRAT, TRIM47, RAMP1, CHRDL2, VWC2, PTHLH, SLC9A2, SVEP1, SH2D5, CARTPT, TAGLN3, TACR3, LGI3, CHMP3, BMP6, MACROH2A2, EMILIN3, GRIN2B, RASGRP2, ADAMTS17,
BEND4, SNTB1, FSTL4, MIR125B1, C14orf132, TMEM51-AS1, PRELID2, FOXD2, MOXD1, PRR18, ADAMTS8, LOC648987, PRKCH, ITGA11, MIR3131, MIR3687, HOXA1, CRYBA2, RAB6C, ZC3HAV1, GCM2, CALCB, NPAS1, WNT11, NPR1,
RGS7BP, BBS5, LOC643923, BRINP2, NRG2, DUSP15, PVR, SYT15, TBC1D30, DDX25, HOXA2, FOXD4L1, CACNA1B, SEMA6D, C1orf115, TBX4, CRLF1, FOXP2, INSRR, RSPO4, MT1H, CLSTN1, NPNT, MIR1-1HG, RTL5,
ZBTB16, NECAB1, SYCP1, IL12RB2, RXRG, MYF6, NKX2-4, SHD, SHISA8, FOXC1, CERCAM, ABCC3, PAPPA, LOC100506394, GPR83, LOC100506409, HTR6, UCP1, NR4A1, FGF10, NTSR2, IL15, COMP, P2RX5-TAX1BP3, ERN2,
CFAP77, PNMA2, SIAH3, DRD5, SLC1A2, KCNH3, RASEF, VSTM2B, EBF3, CYP2U1, SLC22A31, HCRT, FOXL2NB, MARCHF1, CSF1, RNF180, KCNV1, IL1RAPL1, TMEM151A, SLC38A3, TSPO, TDRD7, RBFOX1, CDKL1, NEFH,
MAOB, MIR4505, SYT6, DOK1, LOC728606, SST, NFKB2, RAB33A, TEDC1, PER3, HAND2, TMEM51, GATA4, GLB1L2, CTSH, ITPRIPL2, NRG3, ASCL4, SH3YL1, CRTC3, C2CD4A, CDHR1, TRPC4, PRUNE2, SNHG28,
PRRT4, WNT2, RASSF10, PTGER4, SIM1, ADARB2, GNMT, LOC100144602, PGM5P2, KLHL1, KCTD12, LOC100132891, VAMP5, SLC7A14, TCF24, DDAH1, POU4F2, POU4F3, FAM78A, TRIM2, ZNF781, GRIN2A, ADAMTS18, LOC100505746, MIR3621,
IL17D, BARX2, EDARADD, SLIT2, ANKRD18B, WNT2B, OXT, CKM, PHYHIP, NGF, SPIB, FIBCD1, ARRDC2, HERC6, NPFFR1, ASXL3, GALR3, SLITRK3, SLC26A4, HCG4, ANKRD34C, STAT4, TMEM59L, SV2C, SLC9B2,
CPLX2, LOC283731, MIR1182, PLEKHA2, ATOH1, CACNA1D, CSMD1, KCNE5, INA, SOX10, ALKAL2, TRPC3, CD70, LMX1B, TRPA1, POPDC3, BARHL2, MIR3663, NKAPL, FZD6, KLK4, SCD5, ENDOD1, TLCD4-RWDD3, DPY19L2P4,
FAM81A, MYRF, PPP1R14C, TMEM170B, WIF1, HOTAIR, NWD2, RAMP2, NPHS2, OLIG2, HMX2, SLC4A4, GREM1, MESP2, LOC644248
